# Galactosylceramide (d18:1/26:1(17Z))

Organism: Homo sapiens
Source: Harmonizome dataset HMDB Metabolites of Enzymes
Set type: metabolite
Association: protein-metabolite associations by manual literature curation
Measurement: association by literature curation

Genes (68):
- A4GALT (alpha 1,4-galactosyltransferase (P1PK blood group))
- ABCA7 (ATP binding cassette subfamily A member 7)
- ACER1 (alkaline ceramidase 1)
- ACER2 (alkaline ceramidase 2)
- ARSA (arylsulfatase A)
- ARSD (arylsulfatase D)
- ARSL (arylsulfatase L)
- ASAH1 (N-acylsphingosine amidohydrolase 1)
- ASAH2 (N-acylsphingosine amidohydrolase 2)
- ASAH2B (N-acylsphingosine amidohydrolase 2B)
- B3GALT5 (beta-1,3-galactosyltransferase 5)
- B3GNT5 (UDP-GlcNAc:betaGal beta-1,3-N-acetylglucosaminyltransferase 5)
- B4GALT6 (beta-1,4-galactosyltransferase 6)
- CD1A (CD1a molecule)
- CD1B (CD1b molecule)
- CD1C (CD1c molecule)
- CD1D (CD1d molecule)
- CD1E (CD1e molecule)
- CERS1 (ceramide synthase 1)
- CERS5 (ceramide synthase 5)
- CERT1 (ceramide transporter 1)
- CPTP (ceramide-1-phosphate transfer protein)
- ENPP7 (ectonucleotide pyrophosphatase/phosphodiesterase 7)
- GAL3ST1 (galactose-3-O-sulfotransferase 1)
- GALC (galactosylceramidase)
- GBA1 (glucosylceramidase beta 1)
- GBA2 (glucosylceramidase beta 2)
- GBGT1 (globoside alpha-1,3-N-acetylgalactosaminyltransferase 1 (FORS blood group))
- GLA (galactosidase alpha)
- GLTP (glycolipid transfer protein)
- GLTPD2 (glycolipid transfer protein domain containing 2)
- GM2A (ganglioside GM2 activator)
- GPAA1 (glycosylphosphatidylinositol anchor attachment 1)
- KLRB1 (killer cell lectin like receptor B1)
- LBP (lipopolysaccharide binding protein)
- NEU1 (neuraminidase 1)
- NEU2 (neuraminidase 2)
- NEU4 (neuraminidase 4)
- NPC2 (NPC intracellular cholesterol transporter 2)
- PIGA (phosphatidylinositol glycan anchor biosynthesis class A)
- PIGB (phosphatidylinositol glycan anchor biosynthesis class B)
- PIGC (phosphatidylinositol glycan anchor biosynthesis class C)
- PIGF (phosphatidylinositol glycan anchor biosynthesis class F)
- PIGG (phosphatidylinositol glycan anchor biosynthesis class G (EMM blood group))
- PIGH (phosphatidylinositol glycan anchor biosynthesis class H)
- PIGK (phosphatidylinositol glycan anchor biosynthesis class K)
- PIGL (phosphatidylinositol glycan anchor biosynthesis class L)
- PIGM (phosphatidylinositol glycan anchor biosynthesis class M)
- PIGN (phosphatidylinositol glycan anchor biosynthesis class N)
- PIGO (phosphatidylinositol glycan anchor biosynthesis class O)
- PIGP (phosphatidylinositol glycan anchor biosynthesis class P)
- PIGQ (phosphatidylinositol glycan anchor biosynthesis class Q)
- PIGS (phosphatidylinositol glycan anchor biosynthesis class S)
- PIGT (phosphatidylinositol glycan anchor biosynthesis class T)
- PIGU (phosphatidylinositol glycan anchor biosynthesis class U)
- PIGV (phosphatidylinositol glycan anchor biosynthesis class V)
- PIGW (phosphatidylinositol glycan anchor biosynthesis class W)
- PIGX (phosphatidylinositol glycan anchor biosynthesis class X)
- PIGY (phosphatidylinositol glycan anchor biosynthesis class Y)
- PIGZ (phosphatidylinositol glycan anchor biosynthesis class Z (Gwada blood group))
- PLEKHA8 (pleckstrin homology domain containing A8)
- PLEKHA8P1 (pleckstrin homology domain containing A8 pseudogene 1)
- SMPD1 (sphingomyelin phosphodiesterase 1)
- SMPD2 (sphingomyelin phosphodiesterase 2)
- SMPD3 (sphingomyelin phosphodiesterase 3)
- SMPD4 (sphingomyelin phosphodiesterase 4)
- UGCG (UDP-glucose ceramide glucosyltransferase)
- UGT8 (UDP glycosyltransferase 8)

Link: http://www.hmdb.ca/metabolites/HMDB10713
